microRNA set: Albuminuria
Species: Mus musculus
Database: miEAA, miRWalk Diseases mature

microRNAs (1):
mmu-miR-29c-3p
